type I transforming growth factor beta receptor binding
Mus musculus, Gene Ontology annotations

Binding to a type I transforming growth factor beta receptor.

Identifier: GO:0034713
Synonyms: TGF-beta type I binding; transforming growth factor beta receptor type I binding; type I TGF-beta binding
Parent terms: is a transforming growth factor beta receptor binding
Aspect: molecular function
Evidence codes: IBA biological aspect of ancestor; IEA electronic annotation; IPI physical interaction; ISO sequence orthology; ISS sequence or structural similarity

Genes annotated directly (7):
- Fkbp1a (FK506 binding protein 1a): enables, ISO
- Lrg1 (leucine-rich alpha-2-glycoprotein 1): enables, ISO
- Snx25 (sorting nexin 25): enables, IPI with Tgfbr1 PMID:21266196
- Snx6 (sorting nexin 6): enables, IPI with Tgfbr1 PMID:21266196
- Tgfb1 (transforming growth factor, beta 1): enables, ISS; IEA; ISO
- Tgfb3 (transforming growth factor, beta 3): enables, ISS; ISO
- Tgfbr2 (transforming growth factor, beta receptor II): enables, IBA; IEA; ISO

Genes annotated directly: enables, IEA; ISO (5):
- Smad6 (SMAD family member 6)
- Smad7 (SMAD family member 7)
- Smad2 (SMAD family member 2)
- Fermt2 (fermitin family member 2)
- Eng (endoglin)
